# positive regulation of histone H3-K9 trimethylation (GO:1900114)

Organism: Rattus norvegicus
Source: miEAA, GO Annotations indirect mature

microRNAs (1):
rno-miR-132-3p
